# fat cell apoptotic process

Organism: Mus musculus
Source: Gene Ontology annotations
Aspect: biological process
Evidence codes: IMP mutant phenotype

Any apoptotic process in a fat cell.

Genes annotated directly (1):
- Fosl2 (fos-like antigen 2): acts upstream of or within, IMP PMID:24464219

Identifier: GO:1904606
Synonyms: adipocyte apoptotic process; adipose cell apoptotic process
Parent terms: is a apoptotic process
